# CHD1

Organism: Homo sapiens
Source: Enrichr library Transcription Factor PPIs
Set type: proteins that physically interact with the named protein or belong to its complex

Genes (65):
CDC20 PAF1 LSM7 CEBPA HDAC1 AAT2 POU5F1 TAF9 RMI1 MRC1 SIRT7 MON2 BCLAF1 PALS2 SUMO1 SAFB RTF1 TAF12 CSF1 ITC1 NOP16 MCM2 TAF10 SRSF3 CDC73
ODC1 VMA21 ISG15 EDC3 RPF2 NCOR1 SSRP1 SWI5 TAF5 NUP188 GBP2 RFC5 ARRB1 ELF1 HIRA ORM2 H3-3A SPP1 HMGA1 UBC H3-4 TGS1 MED8 BUB3 DSN1
RFC1 RPL3 TAF6 SMC3 LEO1 H3C1 SUMO2 CSNK2A2 MLLT1 RGP1 ELAVL1 ORC2 SAP30 CDC6 CENPA
